Organism: Homo sapiens
Source: Harmonizome dataset PFOCR Pathway Figure Associations 2024
Set type: pathway
Association: protein-pathway associations extracted from figures in published literature
Measurement: association by literature curation

Genes (71):
TNF GREM1 PTHLH NEDD4L MAP2K6 SOCS3 SMARCA4 BCL2L11 TIPARP GDF15 TNFRSF10B GEM VEGFC TNFAIP3 KLF6 FN1 THRA SOD2 IL6 RUNX2 STX3 GADD45B AHR HRK VGF
STX1A PIM3 RND3 E2F1 BTG1 PPP1R15A IRAK2 SOCS2 CXCL3 FST PTGS2 ATF3 PLAUR PTEN ITGAD NTRK3 LHB PLAU LYST ADM LIMA1 LATS2 CXCL2 FOXD1 KLF4
BCL6 BIRC3 IL11 HLTF ING1 DUSP6 TRIB1 SPHK1 TNFRSF12A NR4A2 GADD45A RARA STC2 TFAP2C RGS2 HSPA1B MYC DDIT3 CITED2 PEA15 LIG4

Gene set: PMC2533023__F5
Response of A549 cells exposed to crocidolite (Pathway Figure Optical Character Recognition, )
Study: PMC2533023
Link: https://pfocr.wikipathways.org/figures/PMC2533023__F5.html
